# SOX13 (SRY-box transcription factor 13)

Organism: Homo sapiens
Source: DoRothEA
Confidence scale: A (highest, curated) to E (lowest, predicted from motifs or co-expression)

Confidence C, positive mode of regulation (42):
AFF1, AXIN2, BMF, CARD10, CBX2, CFLAR, CLMN, CTDSP1, DAB2IP, DUSP6, EPS8, FOXP1, FRY, GPRC5C, GSN, HLF, JAG1, KIAA1217, KYAT1, LIMD1, LRP5, MAP4K4, MTSS1, MYOM1, NID1,
NKD1, NR2F2, PIK3R1, PIM1, PTP4A1, RCAN1, RERE, RGS12, SCARB1, SERPINA1, SMOC1, SORBS3, SOX5, SOX6, SYN3, TGIF1, TTLL4
